GOMF_DNA_BINDING_TRANSCRIPTION_ACTIVATOR_ACTIVITY
Mus musculus, MSigDB 2026.2.Mm, GO molecular function

DNA-binding transcription activator activity

Exact source: GO:0001216

Members (507):
Csrnp1, Hoxd13, Mybl2, Gbx2, Spi1, Meox1, Esrra, Nr1h2, Klf6, Cdx1, Plag1, Trp73, Gli2, Ctcfl, Zbtb17, Heyl, Bmal1, Foxj3, Cebpe, Rhox5, Nkx2-5, Srebf2, Hsf1, Hnf1a, Creb3l3,
P2rx2, Satb2, Tfeb, Gmeb1, Creb1, Zfp628, Nfkb2, Rxrb, Onecut3, Neurod6, Sohlh1, Creb3, Meis2, Zfp42, Tfcp2l1, Mybl1, Carf, Mga, Atf5, Stat5a, Sox30, Irf6, Irf3, Cebpa, Mycs,
Zfp131, Rhox3f, Zfp639, Dmrt2, Lmx1b, Myf5, Nfyc, Myf6, Otx1, Zic1, Bach1, Plagl1, Nkx2-6, Egr1, Gcm2, Nr1i3, Cebpd, Lef1, Thap11, Pitx2, Sohlh2, Rax, Dlx5, Nr4a3, Six3,
Stat3, Nrl, Trp63, Dbp, E4f1, Vezf1, Nr3c1, Pax5, Rbpj, Cdkn2a, Six4, Zfp580, Atf3, Hoxb5, Tcf15, Spic, Hand2, Xbp1, Ebf3, Sox4, Glis1, Nfe2l1, Mycn, Atmin, Usf1,
Trp53, Grhl1, Grhl2, Pbx4, Sox1, Zfp341, Esrrg, Tbx19, Mesp1, Foxf2, Men1, Irx6, Maff, Smad4, Nrf1, Smad3, E2f1, Nfix, Sox14, Lhx4, Cdc5lrt8, Ifrd1, Rhox1, Rfxank, Cdc5l,
Junb, Six5, Nkx6-3, Pax6, Hoxb3, Mitf, Ascl5, Hdac5, Foxr1, Hoxa5, Irf1, Tead4, Nkrf, Elk4, Mesp2, Barx2, Tfap2a, Gata4, Myt1, Phox2b, Zfp930, Elk3, Tfdp2, Rhox7b, Duxf3,
Clock, Onecut2, Tcf4, Myog, Rhox2f, Hoxa10, Yy2, Csprs, Wt1, Pax8, Ets1, Hoxa7, Nkx2-2, Sox21, Nfya, Sox17, Ehf, Hoxc11, Ebf2, E2f5, Foxd2, Stat4, Hsf2, Mixl1, Myb,
Foxp3, Cdx4, Arnt2, Bcl11b, Bnc1, Nr1i2, Ppara, Hoxb7, Stat5b, Sox10, Mecom, Lmx1a, Irf4, Osr2, Nfatc1, Mef2d, Irx3, Tbx21, Hoxd3, Plscr1, E2f3, Runx2, Hoxc13, Plagl2, Nfkb1,
Foxj1, Rfxap, Nme2, Epas1, Arx, Foxa2, Zbed4, Zic3, Macc1, Repin1, Mtf1, Fosl1, Klf15, Tlx2, Nr4a2, Zfp395, Gli1, Tbx5, Tfap2b, Glis2, Pou2f2, Gcm1, Pbx1, Mef2a, Neurod2,
Nkx2-9, Nr1h4, Jund, Zfp276, Rhox2b, Irf5, Rhox2d, Sox11, Hoxa1, Prdm16, Prdm12, Zscan21, Sox3, Nr2c2, Foxa1, Hoxc10, Dlx2, Rreb1, Sox12, Rbpjl, Pparg, Elf4, Mef2b, Egr2, Ovol2,
Atf6b, Zfp384, Alx4, Ptf1a, Ncoa3, Smad1, Scx, Hoxa13, Zic2, Pou2f3, Duxf4, Nr4a1, Lhx2, Nanog, Creb3l4, Rfx6, Gata2, Elk1, Etv1, Csrnp3, Sox7, Dmtf1, Cebpb, Pbx3, Yy1,
Gfi1b, Nr5a1, Klf1, Sry, E2f4, Creb3l2, Pou5f1, Fosl2, Plscr1l1, Tfec, Gmeb2, Klf5, Plscr2, Hoxa9, Etv2, Hoxb1, Elf3, Creb5, Rfx2, Rhox2h, Phox2a, Nhlh2, Zfp692, Esrrb, Mafb,
Tbx1, Mlxipl, Myod1, Tcf3, Gli3, Nr1h3, Klf10, Ebf4, Pou4f1, Jun, Tef, Batf, Erg, Ebf1, Hif1a, Figla, Atf4, Esr1, Elf1, Pax9, Gabpa, Tcf21, Fli1, Zfp143, Mafg,
Dmrt1, Irf2, Srf, Klf9, Egr3, Foxo1, Nkx2-1, Atf6, Sp100, Usf2, Prdm2, Pou1f1, Fosb, Twist1, Fos, Nobox, Mzf1, Mef2c, Rhox2g, Mlxip, Hinfp, Tfap2d, Zscan2, Casz1, Barhl2,
Foxc1, Crx, Fezf2, Hsf5, Rela, Lhx3, Tfdp1, Msx1, Foxk2, Hnf4a, Nfic, Isl1, Zfp523, Nfat5, Foxo4, Pax1, Nfia, Rps3, Rfx4, Pou4f3, Nhlh1, Tox4, Bsx, Myc, Foxh1,
Nfatc2, Nfe2l2, Rorb, Nfatc3, Hoxd8, Zfat, Cdc5lrt9, Hivep2, Zfp750, Nfyb, Cebpg, Hoxd4, Nr2e1, Msgn1, Foxc2, Foxd1, Ascl2, Mkx, Crebrf, Nfib, Pou4f2, Etv5, Bhlha15, Tcf12, Neurog3,
Rhox3c, Spib, Gtf2i, Meox2, Sox9, Creb3l1, Gata1, Foxo3, Hlf, Sp1, Foxi1, Elf5, Etv6, Sp7, Prrx1, Rhox3h, Nr2e3, Hoxb2, Atoh1, Otx2, Ddit3, Prrx2, Pbx2, Six2, Klf13,
Ar, Klf7, Smad2, Tbr1, Zfp212, Esr2, Zfp24, Neurod1, Atf1, Tcf7l2, Six1, Mafa, Tfap2c, Stat6, Klf4, Fev, Hoxb9, Runx1, Onecut1, Prox1, Glis3, Rel, Zfx, Zbtb7b, Meis3,
Egr4, Dlx3, Myt1l, Sox15, Etv4, Usf3, Barhl1, Litaf, Tbx3, Meis1, Tfap2e, Sall2, Tfap4, Maf, Foxf1, Pou3f2, Hoxc4, Alx1, Hhex, Zfp292, Prop1, Gata3, Pitx3, Rhox7a, Pgr,
Rfx5, Pitx1, Atf2, Gzf1, Foxl2, Foxj2, Hand1, Ikzf3, Sox18, Foxn1, Srebf1, Grhl3, Tbx6, Hoxd10, Nr5a2, Hdac4, Prdm4, Zfp358, Sox2, Tbx20, E2f2, Rhox2c, Npas4, Zeb2, Tfcp2,
Pdx1, Nr6a1, Hnf4g, Gsx1, Kmt2d, Ubp1, Csrnp2
